IRX6 (iroquois homeobox 6)
Homo sapiens, ChEA3 tissue library, adipose

Content: genes co-expressed with the factor in samples of this tissue

Co-expressed genes (300):
TRARG1 GDPD5 FBXW4 VEGFB TSPAN15 CPNE2 ASPNAT HOOK2 HSPA12B RARRES2 WNT11 MMP28 ACBD4 TNFSF12 SNCG INPP5K SLC29A1 COX4I2 DMTN DHRS12 AVPR2 KANK3 AIFM2 USF2 PALM
CALB2 MARCHF2 ESAM CLEC14A RGS11 PLAAT3 ICAM2 TINAGL1 RHOXF1 MCAM HECTD3 PYROXD2 CCM2L MUM1 DDAH2 SLC2A8 SCARF1 GPIHBP1 BTBD6 PNMA8B DGAT1 PLEKHG5 ITPK1 GPX4 NDRG2
TMEM37 CLDN5 ROBO4 GJA4 CA4 TNIP1 PLIN1 FRMD1 MYH14 DAB2IP CBX7 MGLL SH2D3C PPP1R1A ARHGEF40 MMRN2 SOD3 TLE2 EPHX1 FAH MAOB C1orf115 PKN3 ADCY6 TRIP10
ALAD CTIF DOCK6 YBX2 SNN LIPE PHYKPL RASIP1 EPHX2 CDH5 TBC1D17 ECRG4 CTSF SDR39U1 SELENBP1 RASA3 QDPR LGI4 MT-ATP6 RAMP2 C2CD4C GLYAT ABTB1 KCNIP2 PNPLA7
PCDH12 PLVAP LYL1 EPB41L1 ALDH2 HOXB3 NEIL1 POU6F1 MYO1C TUBG2 CTDSP1 RFTN1 MOB2 MT-ND2 TLE5 NPEPL1 INO80E EML3 CRYAB PDGFB SH2B1 AC255361.1 PRKCD ABHD14B RGL2
MYOM1 INHBB MAPK3 TMEM132C ADRA2A NHERF2 RNF130 DHRS3 FAM229A ALS2CL NMNAT3 STK40 AGPAT2 MT-CO1 DHRS1 TIE1 COQ8A PYGL CNPPD1 ANXA11 KIF1C FOXO4 TDRD10 FAAH BCAM
KIF26A GDF10 SH3GL1P3 DNAJB2 ACOX2 MDFI HYI POU2AF3 JUP PNPLA2 ZNF541 SCN4B PMEPA1 TRIM8 EEPD1 PHKA2 MCF2L ARHGEF15 RBP4 HSPB7 MT-CO3 CRY2 CDKN1C ATP6V0E2 OCEL1
EGFL7 TNFRSF25 CEBPA HSPB6 CCDC107 CRIP1 CD151 SH3GLB2 TMEM74B LRP5 REM1 PLAC9 GIMAP1 BOK COLEC11 RAPGEF3 SLC2A4RG TNFRSF14 TNN MFNG RASSF10 RXRA NOTCH4 RNPEPL1 TMEM109
ELMOD3 RAMP3 ADGRG1 ALDH5A1 PRKD2 FLOT1 RDH5 GPR146 SCRN2 HAAO VIPR1 SYNGR2 GATA3 ZFYVE21 PIGZ NPR1 COX7A1 NATD1 USHBP1 EXOC3L1 PTPRN2 INF2 MYO15B CD81 LAMB3
S100B FAM156B FP325317.1 EFNA1 EGLN2 TMEM204 RGCC DAPK2 RENBP JAG2 MEOX1 LIMS2 SOX7 SELENOW B3GALT4 SEMA3B HSPB2 SYNPO SPSB3 CD34 MT-ND4 HSF4 MLXIPL BCL6B POLR2E
CLEC2L PILRB KAT2A STAT5B LYRM9 SLC25A28 FADS3 PALD1 DIPK2B MAN2C1 ADIRF BLCAP TMIE CRIP2 ANGPTL2 CAPN11 ITPKB ZBTB46 MTARC1 CPLX1 ANO1 TNS2 ZNF76 NMUR1 MAP3K11
KIF25 ADCY4 MTMR9LP ESYT1 PDE2A RP11-864I4.1 TCF15 AQP7 HEPN1 TBCD CRELD1 HLA-F FBXO17 IL3RA TEF NRBP2 MT-ND1 CD40 PLA2G6 MYOC MBD2 ENGASE KAZN HDAC6 ADHFE1
